Organism: Homo sapiens
Source: Human Phenotype Ontology gene annotations

Genes with this phenotype in their diseases (1):
- UNC45A (unc-45 myosin chaperone A): osteootohepatoenteric syndrome (OMIM:619377, 1/4)

Phenotype: Grade II vesicoureteral reflux
Vesicoureteral reflux into a non-dilated pyelocalyceal system.
Identifier: HP:0033736
Synonyms: Grade II VUR; VUR II
Parent terms: is a Low-grade vesicoureteral reflux
